Organism: Homo sapiens
Source: KEA3, prePPI library
Content: binding partners predicted by PrePPI

Interacting proteins (166):
DDR1, ABL2, NEDD9, PRKAR2B, ASAP1, ACTN1, CCND1, MAP3K10, LRRK1, UBE3A, TTBK1, GSK3B, RPS6KA4, PRKCZ, CAMKK1, IRAK1, KSR1, STK11, CSNK1E, CCND3, STK32B, SFN, NEK8, NRBP2, MAP3K7,
SPEG, MAP3K20, MAP3K4, BRCA1, CHEK1, PKN1, IKBKB, PRKCD, DCLK1, TP53, STK25, MAPKAPK5, STK40, MAP3K2, DGKZ, MAP3K8, NOTCH1, DAPK3, YWHAB, BUB1, CDK2, ANKRD52, EP300, TBCK, CHUK,
BLK, MAST3, PDPK1, MARK2, PIK3R4, LIMK1, PEAK1, BIN1, TRIB3, ROR1, NUAK1, PRKAR2A, LCK, PRKACB, EPHA10, PRKCB, GRK5, PRKCA, STK35, MAP3K3, MAP3K1, HSP90AB1, SRC, CRKL, ERBB2,
GRB2, PRKD1, AURKA, ASB16, ILK, TRAF2, LATS2, YWHAZ, MARK4, GRK2, STAT1, SOCS1, PAK4, CAMK2A, CHGB, MAP4K1, MAP3K11, PAK1, TNKS, MATK, RPS6KA1, MAST4, HSP90AA1, YWHAE, PLA2G6,
MAST1, MAP3K14, PASK, SH3KBP1, EFS, TEX14, SBK2, MINK1, YWHAG, CSK, PRKCE, CDK13, ROCK2, PRKAA1, PAK2, FYN, CCNB1, PRKAR1B, YWHAQ, CAMKK2, EGFR, LYN, JAK1, PRKCQ, CRK,
RPS6KB1, MAPK6, KALRN, BMPR2, SHC1, MAP4K2, CSNK2A1, NEK9, TRIB2, MAP3K5, APP, IKBKE, DAPK2, MYLK, PHKG2, TNNI3K, LATS1, MAP3K21, AGAP1, PTK6, KSR2, PPP1R13L, TRAF6, ULK1, ATM,
PDGFRB, NEK6, AKT1, SIK1, ROCK1, MAST2, RPS6KL1, PRKACA, GRK1, PKN3, TRIM28, DAPK1, ITK, JAK3, PSAP, TESK1

Kinase: PRAG1 (PEAK1 related, kinase-activating pseudokinase 1)
